T cell extravasation
Mus musculus, Gene Ontology annotations

The migration of a T cell from the blood vessels into the surrounding tissue.

Identifier: GO:0072683
Synonyms: T lymphocyte extravasation; T-cell extravasation; T-lymphocyte extravasation
Parent terms: is a cellular extravasation; is a T cell migration
Child terms with annotated genes: memory T cell extravasation (2); helper T cell extravasation (4); CD8-positive, alpha-beta T cell extravasation (1)
Aspect: biological process
Evidence codes: IBA biological aspect of ancestor; IMP mutant phenotype

Genes annotated directly (2):
- Cd99 (CD99 antigen): acts upstream of or within, IMP PMID:17344467 | involved in, IBA
- Icam1 (intercellular adhesion molecule 1): acts upstream of or within, IMP PMID:17344467

Further genes annotated to more specific terms (6):
Ccl2, Ccl5, Crk, Crkl, F11r, Itgal
